Set: LHX4
Species: Homo sapiens
Database: Enrichr library BioPlex 2017
Set type: proteins that physically interact with the named protein or belong to its complex
Resource: http://bioplex.hms.harvard.edu/

Genes (17):
- ABI1 (abl interactor 1)
- ABI2 (abl interactor 2)
- ARID2 (AT-rich interaction domain 2)
- C1orf52 (chromosome 1 open reading frame 52)
- CETN1 (centrin 1)
- CHMP1A (charged multivesicular body protein 1A)
- CYFIP2 (cytoplasmic FMR1 interacting protein 2)
- ISL1 (ISL LIM homeobox 1)
- ISL2 (ISL LIM homeobox 2)
- LDB1 (LIM domain binding 1)
- SMAD4 (SMAD family member 4)
- SSBP2 (single stranded DNA binding protein 2)
- SSBP4 (single stranded DNA binding protein 4)
- THAP12 (THAP domain containing 12)
- TSC22D4 (TSC22 domain family member 4)
- WASF2 (WASP family member 2)
- ZNF574 (zinc finger protein 574)
